Transcription factor: ZNF514 (zinc finger protein 514)
Species: Homo sapiens
Database: ChEA3 tissue library, brain
Content: genes co-expressed with the factor in samples of this tissue

Co-expressed genes (300):
MTND4P29, B3GNTL1P1, RP11-183C12.1, ZSWIM5P3, KAZALD1, RPS12P20, DDX25, MTCO1P19, CTD-2522E6.4, ZNF70P1, PRPH2, SLC38A11, SLC22A13, ZSCAN23, GAS2, ARHGAP29, CYP4Z1, CYCSP44, ABCA10, SMARCA5, ADAMTS6, ABCA9, DNTTIP2, OR5H6, SLC25A39P1,
GLULP5, RP11-613C6.4, IGFL3, TXLNGY, ADRA2A, RP11-301M17.2, RP11-570J4.2, COL21A1, RWDD2B, USP9YP2, RP5-947P14.2, ATXN3L, ARR3, FTHL17, RP11-167N24.3, SANBR, EDN3, RPL32P9, OR2A1, TCP11L2, FAM241A, KRT18P25, CICP11, ACOT11, PPP2R2A,
WHAMMP3, RLN2, RP11-525G12.1, ZNF471, RPAP2, ABCB4, GK5, IFT20, EYA1, RP11-384K6.6, SMG1P1, TIPARP, SMG1P3, FCRL5, FRK, KYNU, MIPOL1, RPL23AP44, PPM1B, TRPC6, SLC22A25, HELB, BLOC1S6, GLB1L3, GADL1,
FBXO15, CCDC185, SPATA31E1, ATP9B, ZSCAN30, NR2C2, FXR1, XAF1, ASTN2, XRN1, DIP2C-AS1, RP11-107C16.2, NEDD4, CCDC125, ZNF876P, RFTN2, EFCAB13, TCL1B, C4BPB, TMEM182, DMD, SULT1B1, LCLAT1, GPATCH2L, WDPCP,
CFLAR, HTRA4, PCM1, OFD1P4Y, RALGAPA2, RPSAP74, NOPCHAP1, RP11-9J18.1, CYSLTR1, TMEM45A, OR11A1, ADAM32, FAM228B, MORC4, TIGD1, SFT2D2, INTU, TECRL, SMG1, KIAA1328, KPNA5, RASEF, RP11-455G16.1, CCDC180, STAG3L3,
TOGARAM2, VPS13B, FBXL9P, CFAP69, FSIP2, KCNE4, KLF8, TBC1D8B, TMEM212, BNIP3P11, SZT2, GSTM2, SLC9C1, NBPF26, RDH16, PCNT, TCAF2, ERVW-1, PARP15, CPLANE1, CSPG4P12, NKTR, MTND1P32, C2orf68, BROX,
CFAP70, RP11-153M7.3, MACF1, CSMD1, ZFP90, CCDC144A, POTEC, RP11-19G24.2, USP32, DNAJC10, SNX13, RP11-368J22.2, UBXN2B, ARHGAP15, EPPIN, FNBP4, RP5-996D20.3, ACSM2A, ZC3H11D, ODF2L, SOD2, ANKRD36B, HTN1, GBP4, ANKRD36C,
HYDIN2, INPP4B, LDHC, ANKRD18CP, KRT17P5, ADAMTSL3, TPH2, FLRT2, AL023806.1, CTD-2027I19.2, TTN, CFAP54, MYORG, B4GALNT2, CYB5R4, WHAMMP2, AGAP6, ANXA4, KLRD1, GOLGB1, GOLGA8B, ZNF638, NF1, PUS7L, BMS1P1,
OGA, SLC38A4, RPSAP72, GAS2L1P2, TNRC18P1, RP11-484L7.2, ELP1, UNC80, CLN5, SPATA6L, C9orf152, GCSAML, SHISA9, AGO3, OLA1P3, CCDC30, PMCHL2, ZBTB41, DMTF1, CHD9, JMJD1C, TPTE2P2, KMT2E, SPTLC3, OGT,
LRP1B, TBC1D19, HNRNPA1P72, ANKRD36BP2, COL24A1, CYP7A1, MYLK3, ASB3, REXO1L1P, KCNV1, MAGI2, RAB5B, C8B, ANKRD36, BEND3P1, AC008072.1, RABGAP1L, PNPLA5, MTMR9LP, PGBD2, UGGT2, TUB, MYOM3, OTUD3, CHRNA2,
NSD3, RP11-124L9.2, MON2, HACD4, BMS1P2, ABCA6, DPY19L2, VPS13C, CYP4F11, TRIM50, NAV2, ATRX, UBR5, SLC6A20, ADGRB3, CCDC144BP, ATP10B, EFCAB3, AP000769.1, ABCC9, PRPS2, PPP1R12A, REL, NBEA, EPM2AIP1,
GXYLT1P3, CDC42BPA, RSPRY1, ALPK1, DYNC2H1, DPYD, FMO5, BAZ2B, BLTP1, TMC2, RGPD6, SLTM, NAB1, PTK2, GOLGA8A, DDX53, MDN1, ATXN3, CELA3B, LONP2, DST, SYNE1, AKR1B15, MPDZ, FASLG
